epithelial to mesenchymal transition
Danio rerio, ZFIN single-gene phenotypes, by affected structure or process

A transition where an epithelial cell loses apical/basolateral polarity, severs intercellular adhesive junctions, degrades basement membrane components and becomes a migratory mesenchymal cell.

Identifier: GO:0001837
Synonyms: EMT; epithelial-mesenchymal transition; mesenchymal cell differentiation from epithelial cell
Parent terms: is a mesenchymal cell differentiation
Child terms with annotated genes: neural crest formation (6); mesodermal to mesenchymal transition involved in gastrulation (1)
Aspect: biological process

Genes whose perturbation gives this phenotype (2):
- llgl2 (LLGL scribble cell polarity complex component 2): (occurrence) llgl2<to6/to6>; zf166Tg ZDB-PUB-091120-51
- slc39a10 (solute carrier family 39 member 10): (delayed) WT + MO1-slc39a10 + MO4-tp53 ZDB-PUB-160610-8

Further genes annotated to more specific terms (7):
chd7 hsbp1b mych polr1c sdc4 snw1 tbx16
